Organism: Mus musculus
Source: Mouse Genome Informatics, Mammalian Phenotype annotations of single-gene genotypes

Genes whose perturbation gives this phenotype (4):
- Klf3 (Kruppel-like transcription factor 3 (basic)): Klf3<m1Cmhd>/Klf3<+> PMID:23874215
- Ltap1 (lipid transport auxiliary protein 1): 4933434E20Rik<tm1a(EUCOMM)Wtsi>/4933434E20Rik<tm1a(EUCOMM)Wtsi>
- Adgrl2 (adhesion G protein-coupled receptor L2): Adgrl2<tm1b(EUCOMM)Hmgu>/Adgrl2<tm1b(EUCOMM)Hmgu> PMID:31206334
- b2b1249Clo: b2b1249Clo/b2b1249Clo

Further genes annotated to more specific terms (43):
Atg16l1, bd, Cap2, Carm1, Cfap53, Cog6, Coro1c, Crkl, Cyfip2, Gata4, Gata5, Grk2, H13, Hif3a, Irx4, Jarid2, Mef2c, Myh10, Myo18b, Nkx2-5, Pikfyve, Popdc1, Popdc2, Prickle1, Prkag2,
Prmt7, Pth1r, Raf1, Rpgrip1l, Rxra, Sema3a, Sema3d, Shox2, Smg9, Speg, Srsf10, Ssr2, Tbx3, Tbx5, Tcf21, Trappc9, Xirp2, Xpnpep1

Phenotype: abnormal heart right atrium morphology
any structural anomaly of the right upper chamber of the heart
Identifier: MP:0003922
Synonyms: abnormal right atrium morphology
Parent terms: is a abnormal heart atrium morphology
Child terms with annotated genes: dilated heart right atrium (12); abnormal atrioventricular node morphology (1); abnormal sinoatrial node morphology (6); abnormal atrioventricular bundle morphology (3); increased heart right atrium size (11); abnormal inferior vena cava valve morphology (14); abnormal heart right atrium weight (1)
